Transcription factor: ZBTB49 (zinc finger and BTB domain containing 49)
Species: Homo sapiens
Database: ChEA3 tissue library, osteoblast
Content: genes co-expressed with the factor in samples of this tissue

Co-expressed genes (300):
ZNF174, ZNF416, ZNF317, DCAF12, IST1, VPS26B, UBN1, ZSCAN21, ELMO2, ATXN1L, LYSMD1, ZNF155, ZNF597, ATXN7L3B, ATXN7L3, WDR82, MARS1, ATG16L1, ZSCAN32, NRF1, GCC1, MLN, MCL1, MTX1LP, ZNF24,
ZNF134, ARHGEF2, C9orf72, ZDHHC5, SPECC1L, TRIM27, ZNF263, UBFD1, ZBTB34, TTC23, TSTD2, CASKIN2, AC068134.10, TRIM68, CUEDC1, DENND5A, CSRNP2, TBC1D14, MAML1, TMEM81, RNF216, PCGF3, PYGB, TEKTIP1, PHF13,
ZKSCAN4, NAF1, ZNF696, TMEM185B, ZNF777, DNM3, VCPKMT, AMMECR1L, HMG20A, ICE1, MAP10, ALG2, AC006449.1, AC006449.2, ZNRF3, NUDT17, ZBTB5, FBH1, SERPINH1, LOXL1, AREL1, TADA2B, ZNF18, ZSCAN9, FBXO30,
ASTE1, ZBTB39, N4BP1, ZNF764, STRIP1, DCTD, TSSK6, ENO4, SLC1A5, MUM1, PPP1R15B, PUM2, UBE2Z, ALG6, PPP1R3D, ZNF322, NRBP1, NCOA5, MFAP2, ZNF282, FAM168B, JOSD1, C17orf107, RBM15B, BBS12,
ZFP37, SETD5, XBP1, B3GALT6, ZBTB22, PUM1, DKKL1, ZNF879, AMER1, MAP3K7, SETDB1, SIAH2, EXD2, ATAD1, TAS2R10, TRAM1L1, POGLUT2, ZNF34, EP300, ZNF285, SLC6A9, GPBP1L1, LA16C-306E5.2, ADM2, FECH,
SMO, RP11-213G2.3, MTCL1, ZNF304, ZBTB33, PCDHGA3, COG3, ADSS2, TAF4B, SH3GL1P3, GPAT4, NSD1, ZNF57, UBE3C, USP42, KDM4A, HEATR1, AL022067.1, MIEF1, FAF2, EXOC2, PTPN9, DNAJB1, RNF41, PHF8,
ACVR1, TRAPPC10, ABHD17B, FOXO3B, CUL1, MBD1, NCKAP5L, RP11-1277A3.2, GTF3C1, EFCAB10, GSPT2, CCDC174, SPARC, POGK, MSC, MAFG, POU3F1, PARS2, ZBED4, ZCCHC18, BCL9, ZBTB6, FKBP15, ATG9A, ZKSCAN2,
WAC, ZNF142, LAMB1, BSDC1, PIP4K2B, FBXO10, OSBP, TASOR2, SNRK, ZNF140, NCDN, METTL4, OTUD4, MFAP3, CBLL1, ZNF30, ZNF202, COL5A2, MUL1, ZNF512B, CDR2, BMP1, CCDC126, MSL3, MRPS31P5,
CTAGE11P, PMS2, ZNF146, SEC14L1, FIBIN, PKNOX2, SHC1, NOL8, CCNJ, FAN1, HERPUD1, PCDHA3, PRDM4, KLHL18, LRRC37A6P, RPS6KC1, ZBTB14, CCDC47, ZFP69, USP28, ZBTB26, FAM53A, SUDS3, WIPF1, ABC13-48559800H2.1,
KLHL9, ZNF551, ZMPSTE24, NEK3, GLIS1, TOR1B, SPTLC1, USP36, NR2C2, CHST10, NARS1, RRN3, MORC2, TNPO3, VIPAS39, BFAR, PCDHGC3, ZNF112, BRPF1, SARS1, EFR3A, UBE2H, TNKS2, TNFRSF18, BGN,
UST, SMARCAD1, SLC39A14, GTF3C4, TFE3, SEPTIN2, TMEM115, ZNF613, COL24A1, ZNF582, TBL2, GGN, ZSWIM3, ZNF629, ZSCAN12, RP11-77K12.5, IARS1, AADAT, NUFIP2, PCDHB10, SDAD1, PEX11B, UBXN4, SLC39A6, FOXK2,
TBC1D20, COG5, MACO1, PAQR3, CCNT2, GNA12, YTHDF1, AHCTF1, KIAA1217, ASNS, COL1A2, AXIN1, OLFML2B, RNF10, ZNF649, ZNF420, ABCF2, AC010642.2, BTAF1, INPP5F, ZFTA, MTDH, COL5A1, PJA1, FBXO42
